# oxidoreductase activity, acting on paired donors, with incorporation or reduction of molecular oxygen, reduced flavin or flavoprotein as one donor, and incorporation of one atom of oxygen

Organism: Gallus gallus
Source: Gene Ontology annotations
Aspect: molecular function
Evidence codes: IBA biological aspect of ancestor; IEA electronic annotation

Catalysis of an oxidation-reduction (redox) reaction in which hydrogen or electrons are transferred from reduced flavin or flavoprotein and one other donor, and one atom of oxygen is incorporated into one donor.

Genes annotated directly (1):
- CYP1B1 (cytochrome P450 family 1 subfamily B member 1): enables, IBA; IEA

Genes annotated directly: enables, IEA (4):
COQ6, CYP19A1, CYP2D6, CYP3A5

Genes annotated directly: enables, IEA; IBA (12):
A0A8V1A6M7 CYP1A1 CYP1A2 CYP2AC1 CYP2C18 CYP2C18L CYP2C23a CYP2C23b CYP2J19 CYP2J23 CYP2U1 LOC121106452

Genes annotated directly: enables, IBA (11):
- CYP2AB2 (cytochrome P450, family 2, subfamily AB, polypeptide 2)
- CYP1C1 (cytochrome P450 family 1 subfamily C polypeptide 1)
- CYP2AB1 (cytochrome P450, family 2, subfamily AB, polypeptide 1)
- CYP2W2 (cytochrome P450, family 2, subfamily W, polypeptide 2)
- CYP2AB5 (cytochrome P450, family 2, subfamily AB, polypeptide 5)
- CYP2AC2 (cytochrome P450, family 2, subfamily AC, polypeptide 2)
- CYP2R1 (cytochrome P450 family 2 subfamily R member 1)
- CYP2AB4 (cytochrome P450, family 2, subfamily AB, polypeptide 4)
- CYP2AC7 (cytochrome P450, family 2, subfamily AC, polypeptide 7)
- CYP2W1 (cytochrome P450 family 2 subfamily W member 1)
- CYP2AB3 (cytochrome P450, family 2, subfamily AB, polypeptide 3)

Further genes annotated to more specific terms (11):
ACKR2, CYP17A1, CYP21A1, CYP39A1, CYP46A1, CYP4V2, CYP51A1, CYP7A1, HMOX1, HMOX2, SQLE

Identifier: GO:0016712
Parent terms: is a monooxygenase activity; is a oxidoreductase activity, acting on paired donors, with incorporation or reduction of molecular oxygen
Child terms with annotated genes: heme oxygenase (decyclizing) activity (2); squalene monooxygenase activity (1); steroid 17-alpha-monooxygenase activity (3); steroid 21-monooxygenase activity (1); cholesterol 7-alpha-monooxygenase activity (1); sterol 12-alpha-hydroxylase activity (1); sterol 14-demethylase activity (2); cholesterol 24-hydroxylase activity (1); arachidonate omega-hydroxylase activity (1); aromatase activity (1); estrogen 16-alpha-hydroxylase activity (1); fatty acid omega-hydroxylase activity (2)
